Gene set: NCI-H2171
Species: Homo sapiens
Database: Harmonizome dataset GDSC Cell Line Gene Expression Profiles
Description: disease: carcinoma; small cell lung cancer (lung primary) (Cell Line Ontology, CLO_0008060)
Set type: cell line
Association: gene-cell line associations by differential expression of gene across cell lines
Measurement: gene expression by microarray

High expression (379):
NECAP1, YTHDF3, USP5, SUPT16H, METTL3, CCNT2, CDCA3, PARP2, EED, ZNF384, CCDC14, CHD8, LRRC23, FOXJ2, METTL16, ING4, CREBZF, ORC3, PHB2, ACYP1, CHD7, LPCAT3, REPS1, PEX5, MLF2,
MTREX, COPS7A, PRMT5, KCNAB3, TDP1, GOLT1B, POLR3F, RECQL, TSHR, AKAP5, CCNB1IP1, CYP3A4, DHX29, DAD1, SNRNP200, ZNF337, OCM, OXA1L, PPIG, NCBP1, RAD51AP1, PRPF8, NCAPD2, PTMS, GPR162,
EMG1, CCDC81, MRPS35, LIN7A, RBM25, SMC6, ABCA5, SLN, E4F1, SLC4A1AP, PPFIA2, COQ3, HSF2, PLCH2, KCNJ3, PMFBP1, GATC, POMC, METTL17, QSER1, KCNJ6, IFT122, KCNJ4, ENO2, GABRB3,
CSNK1G1, GDF3, NGDN, GRID2, CEP85, TMSB4Y, CACNA1B, MED6, ATP2B2, RPRM, PPP4R4, KIAA1661, HPRT1, BRIX1, TP73, FBXO3, SPTBN4, ADD2, FKBP3, RALGPS1, TMPRSS6, RAD52, POMT2, CHAF1A, ELP4,
KLHL28, MNS1, TRIM13, GNB3, OR11A1, RHD, ATN1, CBLN1, NUP160, KCNC4, H4C7, NEUROD1, CWC25, NEUROD2, H2BC17, MMP27, KPTN, C8B, INVS, APOBEC2, SPC25, DDX24, ODF2, CNTNAP2, OR12D3,
CLEC4A, MEP1B, GGH, RNF138, ELOA, PIGL, GATM, APIP, CCDC91, VEGFD, RHBDD3, FUBP3, CTNNBL1, NPPA, H4C1, CRHR1, GALNT8, MAP6D1, HPCA, ATP6V1G2, SEMA6D, BMAL2, CTRB2, SLC5A5, VRK1,
ANKH, EZH2, CENPN, NRXN3, TP53I11, GNMT, DHX35, RAVER2, MYO19, KIF23, MLXIPL, PKD2L1, KRTAP5-8, SNRPD1, HK3, CLDN18, CDK5RAP1, SDCCAG8, NOP56, TAF4B, VPS33A, MS4A4A, CLDN5, SLC1A7, KRT3,
RHCE, H3C7, DOHH, CABP1, TULP1, GRIK5, CENPA, SLC12A1, KIF24, RRM2, TOM1L2, WRAP73, MAST1, SCGB2A1, ALPL, SYNGR4, CCR3, TNNC2, TMEM143, SDHAF3, TOP2A, ACP1, SLC7A7, PCDH9, OR2J2,
EYA2, P3H3, PRPF6, CD5, CAMTA1, GTF3C4, PAPOLB, DNAH2, PCNA, AQR, HNRNPC, TTLL5, KCNH6, TTF1, LOC647070, B3GNT4, SCG3, PCCB, CNTN1, NEUROD6, KAT8, SLC26A4, PRPF39, IL36A, GRIK3,
HAUS7, FAF1, HBA1, MS4A5, CCNL1, HSD17B6, ARVCF, UBE2C, MLF1, KIF18A, SPAG5, GNAO1, NRXN1, PNN, REC8, CEP295, ZNF266, SIX6, PRLH, GABRD, TCF20, SRPK3, HBA2, PHTF1, SLC26A10P,
RIBC2, TAF1, CRTAC1, ERH, BUB1B, PAX6, LINC02249, DPF1, NHLH2, LDB3, ALOX15, RACGAP1, RBM17, EIF2B3, GPX5, XPO1, SLC6A3, RBM39, PPP4R3A, FANCF, STIL, CARTPT, ARFGAP3, ELP1, PVALB,
SLC17A7, SLC16A10, DONSON, FTCD, PRC1, H2AC16, UBE2NL, RBM23, MCM3AP-AS1, MYC, DIS3, CLDN17, GTPBP3, EIF3M, NUP155, SUN1, PRDM11, DGCR5, AQP4, SLC24A2, IPO13, KYAT1, TCEAL2, CHRNA1, CEP152,
AFM, TAF6L, ADARB1, KIF14, RSF1, ITGB1BP2, MYT1, FLJ11710, SELE, IQCC, SIGLEC1, MATCAP2, EFHC1, DAAM1, MYT1L, FEZF2, AGTR2, H2AC17, KIF15, CCKAR, CSRP3, SAXO6, ZNF74, CKS2, GRIN2D,
ADAMTS20, OR2B2, RTN1, PTCD3, TPI1, HTR1E, LDHAL6B, DACH1, GUCA1B, CAMKV, SMC5, KCNC1, PIN1, ADAM22, MYO7B, SLC17A6, TPX2, LOC390998, JADE3, LIN7C, HCRTR1, GRIK4, KNTC1, PSMC3IP, PGF,
POM121L9P, GCM1, PANK4, ZDHHC11, ZNF334, CYP2W1, ZBTB11, PGAP1, RAN, SCUBE3, SNRPF, TRIT1, ADAM11, DTNA, ARHGDIG, SNAP25, GGTLC2, RAB30, MGC40069, PIWIL2, CDH7, ARG2, COCH, H2BC8, RSPH6A,
SLC8A2, FEM1B, PRG3, GABRA5

Low expression (209):
UBAP1, XRCC4, TMBIM4, RHOG, SLC4A2, WDR1, BIRC2, ZSCAN31, STX4, CANX, WASHC5, HPS6, ILK, FRAT1, SHC1, SLC24A1, DNAJB12, TRAM1, RNH1, VPS11, IRF2, COX7C, TNFRSF10B, DES, TPP1,
IGF2R, MRPL23, FADD, GTF2H1, GYS1, POMP, SEC24A, ACOX3, G3BP2, GNG5, RAP1GDS1, CARS1, ERBIN, CLINT1, COPB1, QRICH1, VPS28, HDAC3, ASCC1, UBE2Z, DCAF10, GM2A, TRIP12, PIK3R1, EPB41L2,
TMED9, ATP6AP1, ATP6V0E1, HERC4, EDEM1, RSU1, OCEL1, PPFIA1, ZDHHC3, PUS7L, FNTA, FBXW11, RUFY1, ELF1, TMEM63A, GATB, SPHAR, SIL1, SNF8, RIGI, UFC1, GRHPR, LGALS1, CAPN3, INTS9,
TAF10, DEAF1, AP3S1, RBM22, CYBB, TNIP1, RRP12, AMDHD2, ABLIM1, RFXANK, LRCH1, CMTM6, RAB5A, MRPL17, HIGD1A, SPCS2, SHARPIN, PHF7, MTDH, HMBS, MICOS10P1, HERC5, PSMB10, DPAGT1, TTC1,
ACTA2, LASP1, ARL8B, PDS5A, DR1, PRKAR2A, TRAM2, CASP7, CLTA, SQSTM1, VPS13B, EBAG9, DRC8, GEMIN8, CTSD, CREB3, TRDMT1, C1GALT1C1, JTB, THADA, IFIH1, PPP1R3D, PCTP, ALDOA, GLB1,
GRINA, MRPL57, DYRK4, UQCRQ, PIGO, NOTCH2, KMT5B, TM9SF3, MTHFD2L, PODNL1, POLR2L, RAB1B, FAM53C, DELE1, COL7A1, CCDC22, TMEM33, B4GALT1, UVRAG, M6PR, CALR, MTMR6, CHPF2, APOBEC3B, LARP1,
DMXL1, ADH5, NOTCH2NLA, SLC75A1, MICA, DEDD, CAPNS1, RAB32, NRIP1, SLC61A1, DIMT1, FEM1C, SLC7A11, CSNK1A1, SSR4, CHRNA10, PSMB9, EI24, RIC8A, PFDN1, WDR44, MFAP3L, TRAF4, CTDSP1, ETF1,
SPRY2, LRRFIP2, PLEK, MOSPD1, GSTCD, TREX1, UGDH, CNOT6, TADA3, SNAP23, XIAP, TMED1, CERT1, NDUFA2, CTNNA1, TOLLIP, FBXL5, RAP2B, ABI1, UQCRC1, MFSD1, UBL3, AP2A2, RASA1, TMEM43,
HIGD2A, VCP, ATP8B2, CLCN3, CEP164, LMCD1, CCDC90B, UBL4A, PITRM1
